Organism: Mus musculus
Source: miEAA, miRTarBase mature

microRNAs (1):
- mmu-miR-24-3p

microRNA set: Tpst1
